Disease: combined oxidative phosphorylation deficiency 55
Species: Rattus norvegicus
Database: Alliance of Genome Resources disease annotations
Description: A combined oxidative phosphorylation deficiency that has material basis in homozygous, compound heterozygous, or heterozygous mutation in the POLRMT gene on chromosome 19p13.
Identifier: DOID:0070428
Synonyms: COXPD55; POLRMT-RELATED CONDITION
Parent terms: is a autosomal genetic disease; is a combined oxidative phosphorylation deficiency
Evidence codes: IEA electronic annotation

Associated genes (1):
- Polrmt (RNA polymerase mitochondrial): implicated via orthology, IEA based on POLRMT (Hsa)
